Gene list: PMC5859839 F3
Species: Homo sapiens
Database: Enrichr library PFOCR Pathways 2023
Study: PMC5859839
Set type: genes read from a pathway figure of a published paper
Resource: https://pfocr.wikipathways.org/

Genes (29):
EGF, KDR, ESR2, ERBB3, GLI2, MYB, ELF5, MYC, IGF1, EIF4E, MTOR, SRC, PIK3CA, STAT5B, FOXO3, CCND1, TP53, ERBB2, PTGS2, PAK1, YAP1, ERBB4, SIRT1, EGFR, PLK1,
JAK2, PPP2R2A, ESR1, BCL2
